# NF157

Organism: Homo sapiens
Source: Probes & Drugs

Targets (5):
- P2RY11 (purinergic receptor P2Y11): biochemical pActivity 6.34; cellular pActivity 7.35
- P2RX4 (purinergic receptor P2X 4): cellular pActivity 7.09
- P2RX2 (purinergic receptor P2X 2): cellular pActivity 6.86
- P2RX1 (purinergic receptor P2X 1): cellular pActivity 7.2
- P2RX3 (purinergic receptor P2X 3): cellular pActivity 6.45
